Organism: Drosophila melanogaster
Source: FlyBase phenotype annotations (phenotypic class, or the anatomical structure affected)
Aspect: phenotypic class
Further genes annotated only to more specific terms: 8183

Genes whose perturbation gives this phenotype (23):
- Gfrl (Glial cell line-derived neurotrophic family receptor-like): Gfrl<del> PMID:29361562
- sima (similar): sima<KG07607> (dominant, conditional) PMID:30670478
- Hsepi (Heparan sulfate C5-epimerase): Hsepi<d12> PMID:24133213
- Hs2st (Heparan sulfate 2-O-sulfotransferase): Hs2st<d267> PMID:24133213
- spoon (spoonbill): spoon<mdi-1> (maternal effect) PMID:30772175
- up (upheld): up<CD70> (female, recessive) PMID:32024695
- Hpd (4-hydroxyphenylpyruvate dioxygenase): Hpd<KO2> (nutrition conditional) PMID:38165175
- crc (cryptocephal): crc<1> (nutrition conditional) PMID:32938929
- ApepP (Aminopeptidase P): ApepP<EY02585> PMID:27287809
- PIG-B (Phosphatidylinositol glycan anchor biosynthesis class B): PIG-B<13> PMID:38261271
- mh (maternal haploid): mh<1> PMID:28108477
- Hs6st (Heparan sulfate 6-O-sulfotransferase): Hs6st<d770> PMID:24133213
- foxo (forkhead box, sub-group O): foxo<Δ94> PMID:38165175
- Mdr49 (Multi drug resistance 49): Mdr49<KO> PMID:29056374
- Erk7 (Extracellularly regulated kinase 7): Erk7<1> PMID:33369866
- Apc2 (Adenomatous polyposis coli 2): Apc2<g10> PMID:27287809
- Ptth (Prothoracicotropic hormone): Ptth<Delta> (conditional) PMID:29467242
- CG31370 (uncharacterized protein): CG31370<del> (chemical conditional) PMID:36003262
- Nuak (Nuak family kinase): Nuak<17289> (calorie restriction conditional) PMID:32320396
- DENR (Density regulated protein): DENR<KO> (nutrition conditional) PMID:32938929
- sxc (super sex combs): sxc<H537A> (temperature conditional) PMID:29588363
- sfl (sulfateless): sfl<03844> PMID:24133213
- eIF2D (eukaryotic translation initiation factor 2D): eIF2D<CR1> (nutrition conditional) PMID:32938929

Phenotype: increased mortality during development
A phenotype of a population that is the death of a significant proportion of animals in that population prior to becoming a mature adult, where mature is defined as after adult stage A3 (FBdv:00006012).
Identifier: FBcv:0002019
Parent terms: is a increased mortality
Child terms with annotated genes: lethal (7440); partially lethal (1429); some die during P-stage (863); some die during larval stage (1282); some die during embryonic stage (1298); some die during immature adult stage (40)
